Organism: Rattus norvegicus
Source: Alliance of Genome Resources disease annotations
Evidence codes: IEA electronic annotation; IEP expression pattern

Associated genes (5):
- Ccl26 (C-C motif chemokine ligand 26): marker via orthology, IEA based on CCL26 (Hsa)
- Pla2g2a (phospholipase A2 group IIA): implicated via orthology, IEA based on PLA2G2A (Hsa)
- Ptger2 (prostaglandin E receptor 2): marker, IEP PMID:25059824
- Tlr2 (toll-like receptor 2): marker via orthology, IEA based on TLR2 (Hsa)
- Tp63 (tumor protein p63): implicated via orthology, IEA based on Trp63 (Mmu)

Further genes annotated to more specific terms (1):
- Rfc1 (replication factor C subunit 1)

Disease: gastroesophageal reflux disease
Retrograde flow of gastric juice (GASTRIC ACID) and/or duodenal contents (BILE ACIDS; PANCREATIC JUICE) into the distal ESOPHAGUS, commonly due to incompetence of the LOWER ESOPHAGEAL SPHINCTER.
Identifier: DOID:8534
Synonyms: acid reflux; Esophageal Reflux; gastresophageal reflux; Gastric Acid Reflux; Gastric Acid Reflux Disease; Gastro Esophageal Reflux
Parent terms: is a dyskinesia of esophagus
Child terms with annotated genes: cerebellar ataxia, neuropathy, and vestibular areflexia syndrome (1)
